GO term: phospholipid:diacylglycerol acyltransferase activity
Species: Drosophila melanogaster
Database: Gene Ontology annotations
Description: Catalysis of the reaction: a glycerophospholipid + a 1,2-diacyl-sn-glycerol = a monoacylglycerophospholipid + a triacyl-sn-glycerol.
Identifier: GO:0046027
Parent terms: is a acyltransferase activity, transferring groups other than amino-acyl groups
Aspect: molecular function
Evidence codes: ISS sequence or structural similarity

Genes annotated directly (1):
- CG34348 (uncharacterized protein): enables, ISS
